Diminished neutrophil myeloperoxidase activity
Homo sapiens, Human Phenotype Ontology gene annotations

Activity of the enzyme myeloperoxidase (EC 1.11.1.7) in neutrophils below the lower limit of normal. This feature can be measured by peroxidase cytochemistry or biochemical assays. Myeloperoxidase is a lysosomal hemoprotein located in the azurophilic granules of polymorphonuclear leukocytes and monocytes.

Identifier: HP:6000513
Parent terms: is a Abnormal neutrophil morphology

Genes with this phenotype in their diseases (1):
- MPO (myeloperoxidase): myeloperoxidase deficiency (OMIM:254600, 1/1)
